delayed liver regeneration
Mus musculus, Mouse Genome Informatics, Mammalian Phenotype annotations of single-gene genotypes

late onset of the renewal, repair, and/or regrowth of liver tissue following injury or disease

Identifier: MP:0031324
Synonyms: delayed hepatic regeneration
Parent terms: is a abnormal liver regeneration

Genes whose perturbation gives this phenotype (4):
- Reg2 (regenerating islet-derived 2): Reg2<tm1Lchr>/Reg2<tm1Lchr> PMID:17133485
- Nfe2l2 (nuclear factor, erythroid derived 2, like 2): Nfe2l2<tm1Ywk>/Nfe2l2<tm1Ywk> PMID:18059474
- Ccndbp1 (cyclin D-type binding-protein 1): Ccndbp1<tm1Riet>/Ccndbp1<tm1Riet> PMID:17256742
- Igfbp1 (insulin-like growth factor binding protein 1): Igfbp1<tm1Taub>/Igfbp1<tm1Taub> PMID:12556485
